Organism: Bos taurus
Source: Gene Ontology annotations
Aspect: molecular function
Evidence codes: IBA biological aspect of ancestor; IEA electronic annotation

Genes annotated directly (3):
- QNG1 (Q-nucleotide N-glycosylase 1): enables, IEA
- QTRT1 (queuine tRNA-ribosyltransferase catalytic subunit 1): enables, IEA; IBA
- QTRT2 (queuine tRNA-ribosyltransferase accessory subunit 2): enables, IEA

GO term: tRNA-guanosine(34) queuine transglycosylase activity
Catalysis of the reaction: guanosine34 in tRNA + queuine = guanine + queuosine34 in tRNA.
Identifier: GO:0008479
Synonyms: eTGT; queuine tRNA-ribosyltransferase; queuine(34) transfer ribonucleate ribosyltransferase; tRNA-guanosine(34) queuine transglycosylase
Parent terms: is a pentosyltransferase activity; is a catalytic activity, acting on a tRNA
